Organism: Homo sapiens
Source: miEAA, GO Annotations indirect mature

microRNAs (46):
hsa-miR-1233-5p, hsa-miR-124-3p, hsa-miR-1273h-5p, hsa-miR-149-3p, hsa-miR-155-3p, hsa-miR-16-5p, hsa-miR-24-3p, hsa-miR-30b-3p, hsa-miR-30c-1-3p, hsa-miR-30c-2-3p, hsa-miR-3122, hsa-miR-3178, hsa-miR-3689a-3p, hsa-miR-3689b-3p, hsa-miR-3689c, hsa-miR-383-3p, hsa-miR-3913-5p, hsa-miR-3937, hsa-miR-4284, hsa-miR-4486, hsa-miR-4493, hsa-miR-4505, hsa-miR-4508, hsa-miR-450a-1-3p, hsa-miR-4514,
hsa-miR-4645-5p, hsa-miR-4673, hsa-miR-4692, hsa-miR-4728-5p, hsa-miR-4755-3p, hsa-miR-5787, hsa-miR-605-3p, hsa-miR-6126, hsa-miR-6513-5p, hsa-miR-6779-5p, hsa-miR-6780a-5p, hsa-miR-6785-5p, hsa-miR-6788-5p, hsa-miR-6799-5p, hsa-miR-6808-5p, hsa-miR-6883-5p, hsa-miR-6893-5p, hsa-miR-7106-5p, hsa-miR-7977, hsa-miR-887-5p, hsa-miR-940

microRNA set: positive regulation of macrophage tolerance induction (GO:0010933)
